# adenylate cyclase-activating dopamine receptor signaling pathway

Organism: Xenopus tropicalis
Source: Gene Ontology annotations
Aspect: biological process
Evidence codes: IBA biological aspect of ancestor

An adenylate cyclase-activating G protein-coupled receptor signaling pathway initiated by dopamine binding to its receptor, and ending with the regulation of a downstream cellular process.

Genes annotated directly (1):
- gnal (G protein subunit alpha L): involved in, IBA

Identifier: GO:0007191
Synonyms: dopamine receptor, adenylate cyclase activating pathway; dopamine receptor, adenylyl cyclase activating pathway
Parent terms: is a adenylate cyclase-activating G protein-coupled receptor signaling pathway; is a G protein-coupled dopamine receptor signaling pathway
